Organism: Homo sapiens
Source: TransmiR v3, ChIP-seq

Level 1: binding at a predicted promoter (137):
hsa-mir-4508, hsa-mir-640, hsa-mir-3190, hsa-mir-1271, hsa-mir-2861, hsa-mir-1843, hsa-mir-3124, hsa-mir-1179, hsa-mir-1227, hsa-mir-4420, hsa-mir-6780b, hsa-mir-6511b-1, hsa-mir-639, hsa-mir-6754, hsa-mir-4522, hsa-mir-10392, hsa-mir-1302-3, hsa-mir-6789, hsa-mir-4688, hsa-mir-6859-2, hsa-mir-3184, hsa-mir-101-1, hsa-mir-10397, hsa-mir-6756, hsa-mir-626,
hsa-mir-4767, hsa-mir-219a-1, hsa-mir-3180-5, hsa-mir-6777, hsa-mir-1284, hsa-mir-4728, hsa-mir-24-1, hsa-mir-5692c-2, hsa-mir-4709, hsa-mir-564, hsa-mir-23a, hsa-mir-4660, hsa-mir-3960, hsa-mir-8076, hsa-mir-3942, hsa-mir-4638, hsa-mir-107, hsa-mir-12119, hsa-mir-4736, hsa-mir-3671, hsa-mir-4486, hsa-mir-1225, hsa-mir-340, hsa-mir-3678, hsa-mir-6757,
hsa-mir-4800, hsa-mir-12136, hsa-mir-5696, hsa-mir-5584, hsa-mir-6529, hsa-mir-5188, hsa-mir-1302-10, hsa-mir-6505, hsa-mir-3688-2, hsa-mir-548f-3, hsa-mir-5688, hsa-mir-12130, hsa-mir-6832, hsa-mir-5693, hsa-mir-4444-2, hsa-mir-548aw, hsa-mir-10394, hsa-mir-27a, hsa-mir-3913-2, hsa-let-7i, hsa-mir-5087, hsa-mir-7846, hsa-mir-4795, hsa-mir-12127, hsa-mir-4511,
hsa-mir-658, hsa-mir-6770-3, hsa-mir-3143, hsa-mir-3613, hsa-mir-4734, hsa-mir-2467, hsa-mir-6740, hsa-mir-4441, hsa-mir-1180, hsa-mir-15a, hsa-mir-3180-1, hsa-mir-4726, hsa-mir-451b, hsa-mir-24-2, hsa-mir-4712, hsa-mir-4733, hsa-mir-1184-1, hsa-mir-4520-2, hsa-mir-1302-2, hsa-mir-8075, hsa-mir-6799, hsa-mir-6081, hsa-mir-9898, hsa-mir-6737, hsa-mir-197,
hsa-mir-3913-1, hsa-mir-4514, hsa-mir-16-1, hsa-mir-4440, hsa-mir-3609, hsa-mir-10399, hsa-mir-103a-1, hsa-mir-6770-1, hsa-mir-6764, hsa-mir-4754, hsa-mir-23b, hsa-mir-6511a-1, hsa-mir-6730, hsa-mir-4678, hsa-mir-3188, hsa-mir-7976, hsa-mir-4741, hsa-mir-4496, hsa-mir-3180-3, hsa-mir-1538, hsa-mir-5703, hsa-mir-7-2, hsa-mir-5004, hsa-mir-27b, hsa-mir-4716,
hsa-mir-9903, hsa-mir-3661, hsa-mir-8072, hsa-mir-6077, hsa-mir-128-1, hsa-mir-5194, hsa-mir-10393, hsa-mir-6825, hsa-mir-33b, hsa-mir-6073, hsa-mir-4442, hsa-mir-4757

Level 2: binding at a promoter supported by high-throughput data (394):
hsa-mir-6861, hsa-let-7f-1, hsa-mir-7109, hsa-mir-3175, hsa-mir-5192, hsa-mir-4258, hsa-mir-548l, hsa-mir-5585, hsa-mir-3199-2, hsa-mir-144, hsa-mir-580, hsa-mir-4748, hsa-mir-5581, hsa-mir-6501, hsa-mir-19a, hsa-mir-4644, hsa-mir-6747, hsa-mir-4721, hsa-mir-452, hsa-mir-4751, hsa-mir-6758, hsa-mir-6801, hsa-mir-4720, hsa-mir-624, hsa-mir-4732,
hsa-mir-623, hsa-mir-6783, hsa-mir-223, hsa-mir-6739, hsa-mir-454, hsa-let-7a-1, hsa-mir-6748, hsa-mir-6859-3, hsa-mir-4765, hsa-mir-3618, hsa-mir-3128, hsa-mir-4771-2, hsa-mir-627, hsa-mir-6857, hsa-mir-548o-2, hsa-mir-558, hsa-mir-3133, hsa-mir-548j, hsa-mir-4777, hsa-mir-1248, hsa-mir-98, hsa-mir-555, hsa-mir-630, hsa-mir-632, hsa-mir-92a-1,
hsa-mir-4632, hsa-mir-5001, hsa-mir-644a, hsa-mir-4642, hsa-mir-3620, hsa-mir-4292, hsa-mir-3189, hsa-mir-611, hsa-mir-4315-1, hsa-mir-1256, hsa-mir-581, hsa-mir-1291, hsa-mir-3607, hsa-mir-548t, hsa-mir-378j, hsa-mir-1304, hsa-mir-659, hsa-mir-6822, hsa-mir-4519, hsa-mir-942, hsa-mir-4804, hsa-mir-6816, hsa-mir-6762, hsa-mir-30c-1, hsa-mir-30b,
hsa-mir-588, hsa-mir-548at, hsa-mir-126, hsa-mir-648, hsa-mir-6862-2, hsa-mir-3680-1, hsa-mir-6785, hsa-mir-30d, hsa-mir-4485, hsa-mir-628, hsa-mir-3610, hsa-mir-2110, hsa-mir-6125, hsa-mir-17, hsa-mir-3675, hsa-mir-621, hsa-mir-548aq, hsa-mir-4448, hsa-mir-6779, hsa-mir-6729, hsa-mir-142, hsa-mir-3940, hsa-mir-6797, hsa-mir-4668, hsa-mir-6738,
hsa-mir-3662, hsa-mir-6508, hsa-mir-3944, hsa-mir-1469, hsa-mir-4691, hsa-mir-4750, hsa-mir-4755, hsa-mir-3140, hsa-mir-1238, hsa-mir-3150a, hsa-mir-320a, hsa-mir-4306, hsa-mir-6752, hsa-mir-4523, hsa-mir-106b, hsa-mir-1226, hsa-mir-3160-1, hsa-mir-3655, hsa-mir-3912, hsa-mir-19b-1, hsa-mir-583, hsa-mir-130b, hsa-mir-6793, hsa-mir-5690, hsa-mir-4479,
hsa-mir-3165, hsa-mir-6820, hsa-mir-6778, hsa-mir-4646, hsa-mir-1306, hsa-mir-3121, hsa-mir-6802, hsa-mir-4515, hsa-mir-877, hsa-mir-6751, hsa-mir-3654, hsa-mir-4769, hsa-mir-6884, hsa-mir-3177, hsa-mir-1183, hsa-mir-1539, hsa-mir-4639, hsa-mir-3652, hsa-mir-4659a, hsa-mir-762, hsa-mir-3656, hsa-mir-544b, hsa-mir-6877, hsa-mir-579, hsa-mir-186,
hsa-mir-1293, hsa-mir-6869, hsa-mir-6819, hsa-mir-593, hsa-mir-6835, hsa-mir-7705, hsa-mir-146b, hsa-mir-5094, hsa-mir-5096, hsa-mir-562, hsa-mir-7-1, hsa-mir-4782, hsa-mir-3667, hsa-mir-6515, hsa-mir-30e, hsa-mir-6070, hsa-mir-16-2, hsa-mir-1178, hsa-let-7f-2, hsa-mir-4657, hsa-mir-4534, hsa-mir-4745, hsa-mir-3657, hsa-mir-6723, hsa-mir-1343,
hsa-mir-1307, hsa-mir-6781, hsa-mir-4774, hsa-mir-548bb, hsa-mir-6893, hsa-mir-943, hsa-mir-4315-2, hsa-mir-1288, hsa-mir-4517, hsa-mir-1281, hsa-mir-3157, hsa-mir-5000, hsa-mir-6886, hsa-mir-6805, hsa-mir-6807, hsa-mir-6732, hsa-mir-425, hsa-mir-1278, hsa-mir-569, hsa-mir-4761, hsa-mir-6806, hsa-mir-5006, hsa-mir-1289-1, hsa-mir-6837, hsa-mir-6866,
hsa-mir-5047, hsa-let-7g, hsa-mir-933, hsa-mir-18a, hsa-mir-589, hsa-mir-4263, hsa-mir-1537, hsa-mir-4422, hsa-mir-155, hsa-mir-6733, hsa-mir-3122, hsa-mir-3605, hsa-mir-5091, hsa-mir-4707, hsa-mir-6894, hsa-mir-6506, hsa-mir-6771, hsa-mir-6874, hsa-mir-1273c, hsa-mir-6862-1, hsa-mir-92b, hsa-mir-6868, hsa-mir-8055, hsa-mir-922, hsa-mir-3064,
hsa-mir-1255b-2, hsa-mir-576, hsa-mir-6831, hsa-mir-1273d, hsa-mir-4453, hsa-mir-7851, hsa-mir-3939, hsa-mir-1296, hsa-mir-4435-1, hsa-mir-4781, hsa-mir-3115, hsa-mir-6741, hsa-mir-4504, hsa-mir-224, hsa-mir-643, hsa-mir-6878, hsa-mir-6798, hsa-mir-586, hsa-mir-1322, hsa-mir-3677, hsa-mir-8063, hsa-mir-93, hsa-mir-103a-2, hsa-mir-761, hsa-mir-5582,
hsa-mir-4295, hsa-mir-664a, hsa-mir-4663, hsa-mir-3146, hsa-mir-6859-1, hsa-mir-7161, hsa-mir-6844, hsa-mir-4749, hsa-mir-1277, hsa-mir-4470, hsa-mir-320b-2, hsa-mir-591, hsa-mir-7106, hsa-mir-3614, hsa-mir-6804, hsa-mir-6892, hsa-mir-15b, hsa-mir-4742, hsa-mir-4459, hsa-mir-25, hsa-mir-6830, hsa-mir-642a, hsa-mir-6846, hsa-mir-6727, hsa-mir-769,
hsa-mir-6855, hsa-mir-3153, hsa-mir-1254-1, hsa-mir-4651, hsa-mir-4779, hsa-mir-499a, hsa-mir-21, hsa-mir-6734, hsa-mir-1229, hsa-mir-664b, hsa-mir-4655, hsa-mir-5009, hsa-mir-5695, hsa-mir-3136, hsa-mir-548d-1, hsa-mir-4435-2, hsa-mir-4676, hsa-mir-3130-2, hsa-mir-3162, hsa-mir-5697, hsa-mir-638, hsa-mir-6514, hsa-mir-6775, hsa-mir-4444-1, hsa-mir-2278,
hsa-let-7d, hsa-mir-6812, hsa-mir-6516, hsa-mir-3651, hsa-mir-148b, hsa-mir-1181, hsa-mir-4658, hsa-mir-548am, hsa-mir-6826, hsa-mir-6512, hsa-mir-8077, hsa-mir-1825, hsa-mir-6743, hsa-mir-6890, hsa-mir-301b, hsa-mir-6133, hsa-mir-181a-2, hsa-mir-6839, hsa-mir-4753, hsa-mir-5088, hsa-mir-6848, hsa-mir-636, hsa-mir-597, hsa-mir-181b-2, hsa-mir-505,
hsa-mir-378a, hsa-mir-4727, hsa-mir-6728, hsa-mir-629, hsa-mir-20a, hsa-mir-6856, hsa-mir-1285-1, hsa-mir-6840, hsa-mir-4677, hsa-mir-491, hsa-mir-4786, hsa-mir-548u, hsa-mir-301a, hsa-mir-484, hsa-mir-5089, hsa-mir-4458, hsa-mir-6079, hsa-mir-612, hsa-mir-940, hsa-mir-6818, hsa-mir-4469, hsa-mir-5588, hsa-mir-148a, hsa-mir-1244-1, hsa-mir-423,
hsa-mir-616, hsa-mir-6509, hsa-mir-6895, hsa-mir-766, hsa-mir-5706, hsa-mir-3193, hsa-mir-4666a, hsa-mir-2909, hsa-mir-4498, hsa-mir-6780a, hsa-mir-548ac, hsa-mir-550a-2, hsa-mir-671, hsa-mir-6803, hsa-mir-1292, hsa-mir-191, hsa-mir-3684, hsa-mir-6755, hsa-mir-6847, hsa-mir-4512, hsa-mir-3658, hsa-mir-3138, hsa-mir-4449, hsa-mir-4434, hsa-mir-6735,
hsa-mir-4326, hsa-mir-3198-2, hsa-mir-5010, hsa-mir-6742, hsa-mir-4738, hsa-mir-553, hsa-mir-6766, hsa-mir-7113, hsa-mir-3916, hsa-mir-4797, hsa-mir-185, hsa-mir-1302-11, hsa-mir-4706, hsa-mir-451a, hsa-mir-3680-2, hsa-mir-3917, hsa-mir-7111, hsa-mir-6850, hsa-mir-590

Transcription factor: SMAD5 (SMAD family member 5)
